Organism: Homo sapiens
Source: MSigDB 2026.2.Hs, GO biological process

Members (504):
CREBBP, INAVA, CCDC92, RPS6KA3, USP27X, DDX3X, PAK3, CD1D, TIFAB, POLR3F, KLRD1, TRIM15, LTF, CD36, DHX9, CPT1A, WNT5A, PLCG2, NLRP6, CASP6, KCNK13, PCBP2, DHX33, SMIM30, ZNFX1,
IFI16, ZNRF4, ISG15, GRN, POLR3C, CGAS, METTL3, TLR5, PRKD1, RBM47, CFI, PTPN1, PRKCE, IKBKB, IRAK3, MIF, DCST1, NAIP, CYLD, POLR3D, ZDHHC1, CSNK1A1, NAGK, TNF, GPS2,
N4BP1, TARBP2, MIR19A, P2RX7, PUM1, CD226, AURKB, POLR3G, APPL2, MMP12, TNIP2, TRAF3IP3, DDX39A, PHB1, BIRC2, TBK1, ABHD17A, LBP, PAK1, NLRC5, TNIP1, MAPK8, PYCARD, FGR, CLEC12B,
USP38, TLR3, CLEC4E, MSR1, CD300LF, SPSB3, PPT1, SRC, CASP8, SIN3A, SIRAL1, CD274, TIFA, IRF2, PTPN2, IRF1, NLRP10, KLRC2, RNF144A, TREM2, ADCY7, TRIM65, MIR146A, PPP6C, TYRO3,
TKFC, EGFR, SLC15A3, PLSCR1, PLD3, TXK, LATS2, TRAFD1, NINJ1, LRRC14, TOMM70, LATS1, KLRC1, TRIM10, SERPINB9, NECTIN4, BECN1, NECTIN2, RALB, LAMP1, TRAF2, RNF39, TRIM5, AP3B1, TREX1,
DRD2, FCN3, XRCC6, IKBKE, RASGRP4, TRIL, RELA, XIAP, TIRAP, SLC15A4, CLNK, TRIM21, RNF34, IFNB1, LILRB1, LRRC19, LYAR, RNF115, FCN1, PARP9, TRIM3, CD300C, UFD1, NCF1, CEACAM1,
NLRX1, IRGM, FADD, MIR520B, HDAC6, CALHM6, ABHD8, ALPK1, PLSCR2, NFE2L2, CRK, MATR3, CARD8, NR1H2, BRCC3, IRF7, GFI1, DAB2IP, LRP8, HAVCR2, PLA2G5, TRIM32, CYBA, HLA-B, HSPD1,
MNDA, PTPN22, CASR, GRB2, RAET1E, LGALS9C, HSPA8, CD300H, CD300E, HERC5, TICAM1, CTSS, TRIM41, ZNRF1, SLAMF8, FFAR2, PTPN11, RASGRP1, USP15, GIGYF2, MYO1F, EREG, CFP, HSPA1A, ARG1,
ZDHHC9, LRCH4, MIR140, ENPP3, LYN, HMGB2, USP29, HSP90B1, YTHDF2, CNOT7, ERBIN, LEP, TRIM69, NOD1, FBXL2, CD160, MIR4691, TRIM25, COLEC11, IL12B, DHX58, TRAF6, AP1G1, HLA-A, NOD2,
YWHAZ, RSAD2, MAPKAPK2, MIR200C, MFHAS1, USP18, OTULIN, CD14, TICAM2, NR1H3, BCL10, RTN4, HCK, NLRP2B, PARP14, ZDHHC4, TLR8, TLR1, FYN, HSP90AA1, NLRC3, TLR4, LYPLAL1, KLRK1, SLC19A1,
SLC46A2, ARRB2, TAX1BP1, KIR2DS2, PPARG, IFIH1, TTLL12, CLPB, CCL5, HSPA1B, EP300, TLR6, ZDHHC12, PAK2, OTUD4, MIR200B, MASP1, IRF5, RIGI, LGR4, TASL, BIRC3, MIR20A, MICA, YTHDF3,
SARM1, AKIRIN2, COLEC10, RAB11FIP2, MASP2, LGALS9B, STAT2, NLRP4, SERPINB4, HMGB1, ADAM8, TRIM56, NOP53, PYDC5, REG3G, TSPAN6, MAP3K7, KAT5, PTPRS, ZDHHC5, IRAK2, TRAF3, SPI1, KLRC4, GDI1,
FCN2, INS, ATG5, TNFAIP3, NR1D1, GPR108, EIF2AK2, APPL1, KAT2A, NCR1, PRKDC, NONO, MARCHF5, SMPDL3A, EIF4E2, APOE, MIR17, PELI2, MYD88, CCDC134, MEFV, ECSIT, DDX60, RNF125, RNF220,
FAM3A, PIKFYVE, HEXIM1, MIR149, ZC3HAV1, STING1, GRAMD4, TYROBP, ZBP1, PUM2, CLEC6A, ANKRD17, TRIM6, TREML4, SMURF2, SAMHD1, MIR210, MIR708, RIOK3, POLR3B, DHX35, B2M, PIK3R6, CACTIN, HERC6,
CDC37, IRF3, OASL, IL12A, OR6A2, C3, FCRL3, OGT, IFNK, NEK7, AARS2, HLA-F, NFKBIA, PTPN6, SLC15A2, UBQLN1, PHB2, SUSD4, MIR520E, TGFB1, SCIMP, PSPC1, NLRP3, LACC1, TLR2,
BPIFB1, NFKBIL1, ZDHHC3, UBE2K, UNC93B1, ZDHHC18, LGALS9, USP50, PVR, RAB7B, SMURF1, CADM1, STMP1, SLAMF6, CFH, SERPING1, SFN, OTOP1, GNAS, TNIP3, S100A8, RFTN1, CR1, PIM1, MAVS,
MUL1, TLR10, DDX41, LILRA2, PARP1, S100A9, ERAP1, ITCH, KIR2DL4, NLRP1, PDPK1, BTK, SMAD6, RNF170, KLRC3, FAM120A, YWHAE, PQBP1, MARK4, ACOD1, APP, CASP1, XRCC5, RAET1G, IPO5,
C1QBP, IL21, SH2D1B, F2RL1, MBL2, INPP5D, TIGIT, NMI, PIK3AP1, KCNK6, WDFY1, LY96, TRIM11, SFPQ, SMPDL3B, PYHIN1, TLR9, GPATCH3, HLA-G, MIR21, GBP5, TAB1, RPS19, S100A14, NPLOC4,
FCGR2B, GBP2, RNF185, CEP63, EPG5, AIM2, SEC14L1, NLRC4, HLA-E, CHUK, CPTP, DNAJA3, MIR181B1, OAS3, ATG12, NR1H4, IRAK4, CRTAM, TRIM62, KLRB1, OAS1, PYDC2, CLEC7A, SQSTM1, SYK,
PIK3R1, IFI35, PPP2CA, CD300A, DTX4, PRMT5, FPR2, VSIG4, PIK3C3, HLA-C, MAP2K6, MAPKAPK3, A2M, LAMP2, RIPK2, NFKBIZ, LILRA4, IRAK1, RBM14, TRIM31, ZCCHC3, RNF135, BANF1, USP17L2, PJA2,
NCR3, TLR7, KLRC4-KLRK1, AKT1

Gene set: GOBP_REGULATION_OF_INNATE_IMMUNE_RESPONSE
regulation of innate immune response
Exact source: GO:0045088
